Organism: Arabidopsis thaliana
Source: miEAA, miRBase Seed family mature

microRNAs (1):
- ath-miR8181

microRNA set: GGGGGUG
